Organism: Homo sapiens
Source: miEAA, miRPathDB GO Biological process mature

microRNAs (2):
- hsa-miR-199a-3p
- hsa-miR-181a-5p

microRNA set: adult locomotory behavior
